Organism: Homo sapiens
Source: Enrichr library Orphanet Augmented 2021
Set type: genes associated with a disease
Resource: http://www.orphadata.org/

Genes (101):
ACIN1, AHDC1, ANKRD11, AP3D1, ARID1A, ATN1, ATXN2L, BAZ2A, BCL9L, BICRA, BPTF, BRD2, BRD4, CABIN1, CDK11B, CHERP, CIC, CIZ1, CMIP, CRAMP1, CREBBP, CSNK1D, DOT1L, DVL3, EHMT1,
EP400, EPN1, FAM193A, FBRSL1, GATAD2A, GPATCH8, HCFC1, HNRNPUL1, HUWE1, ILF3, INTS1, KHSRP, KMT2A, KMT2B, KMT2D, LARP1, LENG8, MARK4, MED15, MGRN1, MLXIP, MNT, MPRIP, NCOA6, NCOR2,
NPIPA1, PCNT, PHRF1, PIP5K1C, PKD1, PKD1P6, PLXNA3, POLR2A, POM121, POM121C, PRR12, PRRC2A, PRRC2B, PRRC2C, PTPN23, RABL6, RAI1, RERE, REXO1, SAFB2, SAMD4B, SCAF1, SEC16A, SETD1A, SETD1B,
SETD5, SF1, SFSWAP, SKI, SLX4, SMARCA4, SMARCC2, SPEN, SRCAP, SRRM1, SRRM2, SUPT6H, SYMPK, SYNGAP1, TNRC18, TNRC6A, UBE2O, UBR4, USP36, WIZ, YLPM1, ZC3H18, ZC3H4, ZMIZ2, ZNF142,
ZNF609

Gene set: 16q24.3 microdeletion syndrome ORPHA:261250
